Organism: Homo sapiens
Source: Probes & Drugs

Targets (22):
- BLM (BLM RecQ like helicase): biochemical pActivity 8.49
- CYP1A2 (cytochrome P450 family 1 subfamily A member 2): biochemical pActivity 5.8
- HTR1A (5-hydroxytryptamine receptor 1A): biochemical pActivity 8.49
- HTR1B (5-hydroxytryptamine receptor 1B): agonist; biochemical pActivity 7.4
- HTR1D (5-hydroxytryptamine receptor 1D): agonist; biochemical pActivity 8.05
- HTR1E (5-hydroxytryptamine receptor 1E): agonist; biochemical pActivity 5.85
- HTR1F (5-hydroxytryptamine receptor 1F): agonist; biochemical pActivity 5.9
- HTR2A (5-hydroxytryptamine receptor 2A): biochemical pActivity 6.52
- HTR2B (5-hydroxytryptamine receptor 2B): biochemical pActivity 6.52
- HTR2C (5-hydroxytryptamine receptor 2C): biochemical pActivity 6.52
- HTR4 (5-hydroxytryptamine receptor 4): agonist; biochemical pActivity 6.2; cellular pActivity 7.09
- HTR6 (5-hydroxytryptamine receptor 6): agonist; biochemical pActivity 7.4; cellular pActivity 7.06
- HTR7 (5-hydroxytryptamine receptor 7): agonist; biochemical pActivity 8.9; cellular pActivity 8.3
- MAPT (microtubule associated protein tau): biochemical pActivity 4.85
- NFKB1 (nuclear factor kappa B subunit 1): biochemical pActivity 5.3
- NPSR1 (neuropeptide S receptor 1): biochemical pActivity 5.5
- PMP22 (peripheral myelin protein 22): biochemical pActivity 4.37
- PTPN11 (protein tyrosine phosphatase non-receptor type 11): biochemical pActivity 6.5
- SLC6A3 (solute carrier family 6 member 3): biochemical pActivity 4.96
- SLC6A4 (solute carrier family 6 member 4): biochemical pActivity 5.66
- TRPM8 (transient receptor potential cation channel subfamily M member 8): cellular pActivity 4.93
- TSHR (thyroid stimulating hormone receptor): biochemical pActivity 4.4

Compound: Mexamine, Methoxytryptamine
